ZNF37A (zinc finger protein 37A)
Homo sapiens, ChEA3 tissue library, osteoblast

Content: genes co-expressed with the factor in samples of this tissue

Co-expressed genes (300):
ZNF546, ZNF471, AGO3, EFCAB6, UBE2Q2P2, ZFP14, ZNF37BP, ZNF527, CLN5, ZDHHC15, ZNF585B, ZNF529, USP8, ZNF791, TBC1D32, ZNF571, ZNF568, ZNF333, ZNF606, FAM227A, ZNF844, ZBP1, ABO, BAZ2B, DDR2,
ZNF426, ARIH1, ZNF347, ZSCAN30, ZNF611, ZNF280D, ZNF268, ZNF814, MBD5, NBPF10, CYP46A1, MDM4, CAPS2, ZNF638, FCRL5, CFAP69, CCDC162P, KTN1, ZNF382, ZNF780A, FBXL20, TMPRSS4, INTU, TMC2, SCAI,
ETFBKMT, ZNF765, RP11-1023L17.1, ZNF431, ODF2L, GTF2IRD2, ZNF225, N4BP2L2, SREK1, ZNF345, B4GALNT2, SBF2, CCDC144BP, TRAPPC3L, CCDC180, ZNF493, EPC1, CCDC66, RB1CC1, FAM47E, RGSL1, LILRB4, GK5, RP11-437B10.1, IGFL4,
ZNF766, SFT2D2, LPAL2, ABHD18, ZNF264, ARMC10, FYB2, MPV17L, RABGAP1L, TMEM67, ZNF585A, GTF2IP7, FBXO15, ASB4, C4BPB, KCNB1, ZNF660, CSPG4P12, LECT2, NRDE2, SMAD2, DNAI4, SCART1, DDHD1, ERVW-1,
NLRC3, ZNF567, NFX1, SERPINA10, ZC3H14, SHPRH, APOL4, ACADSB, SULT1C5P, PURA, ACSM3, FMO5, ZNF429, HYDIN, BMPR1A, CPN2, PHC3, ZNF717, DENND2C, RP11-749H20.3, ADH4, HTRA4, ABRAXAS1, RORC, ZNF562,
ZFP82, MYCBPAP, SLC22A25, IQCF3, RSPH3, DIPK2B, RP11-124L9.2, PROM1, EYS, AGGF1, CTD-2554C21.2, ZNF470, ACSM2A, GOLGA2P5, ATRX, ZNF197, ZNF430, CCDC169, PLEKHA3, ZNF445, JMY, ANKRD36BP2, SPATA6L, CD180, KCTD18,
SPATA17, AC008072.1, RP11-455G16.1, PCMTD1, FGF13, ASPA, TAC4, TMEM106B, CLPX, FBXO25, ZNF26, AGO1, CATSPER2, NPAP1, ZNF19, ZNF33A, DRC3, ITK, ANGEL2, LRIG2, CCDC30, ADGB, ZNF233, WTIP, PTPN4,
TUT4, GALR1, PHF3, ZNF91, ZNF708, ZNF549, AMD1P4, ESCO1, FAM186A, ITPRID1, RPS4XP5, F2RL3, KLF8, DELEC1, FBXL4, ADAM32, AKR1B15, CCDC122, ICA1L, POTEC, CARF, RP11-726G1.1, ANKRD20A19P, UPK3B, CTCFL,
REL, LRCH3, FAM120C, EFCAB3, TNR, ZBTB37, GABPB2, ATXN3, GOLGB1, EFCAB12, BRWD3, ACSM2B, BCLAF3, ELK4, RP11-646I6.3, ZNF670-ZNF695, PDE12, FNTA, PATE4, SGK3, TPH2, INPP5B, CD6, KCNE1, ATF2,
MYLK3, ZNF674, HTN1, GTF2IRD2B, ATG14, NCMAP, SLC24A2, INMT, FER1L5, FTO, VPS13B, ZNF846, UBE2Q2P1, TEX9, RPAP2, RP11-484L7.1, KRABD5, TEX35, TIGD1, TASOR, TTC34, ZNF7, RBMS3, ARHGAP15, PEX1,
NDUFB9P1, TBCK, OR7D2, UBN2, ZNF808, SNX13, SLC28A2, STK33, ZNF652, KANSL1L, ALOX12P2, IFT74, KCNV1, ALG11, CPLANE1, ZNF621, ZNF566, RP11-44F14.1, TMEM236, ANKRD26, ZNF570, ZNF891, TCEANC, ANXA13, PIK3C2G,
KIAA2012, SLC38A6, ECT2L, RP11-386I23.1, EFHC1, ZFYVE16, MYORG, ATOSA, ZNF397, CREBRF, NUBPL, MTARC1, GPR83, ZNF252P, INSL6, ZNF559, ZNF383, CSMD3, ACOXL, ZNF385C, PDE6A, HCAR1, TPR, ZNF75A, TOGARAM2
